Organism: Homo sapiens
Source: Harmonizome dataset DisGeNET Gene-Disease Associations
Set type: disease
Association: gene-disease associations curated from genetic association studies
Measurement: genetic association by data aggregation from genome-wide association and other genetic association studies

Genes (9):
ALB, CCDC62, CFH, CR1, CSN1S1, FN1, KRT20, MS4A1, THY1

Gene list: Serum Sickness
Link: https://www.disgenet.org/browser/0/1/0/C0036830
